Gene list: OELE
Species: Homo sapiens
Database: Harmonizome dataset Achilles Cell Line Gene Essentiality Profiles
Description: cell line derived from ovary (Cancer Cell Line Encyclopedia)
Set type: cell line
Association: gene-cell line associations by sensitivity of cell line to gene knockdown
Measurement: relative cell proliferation

Increased fitness (291):
DECR1, NFYB, ATF6, LILRA2, ALDH1B1, ADIPOR2, TFAP2A, TNFSF15, LMNA, HSDL2, SPTLC2, ZFP28, OR5AU1, ABL1, PQBP1, ZNF860, ZWILCH, TAS2R50, MYH7, DNASE2B, MAPKAP1, DCLK3, HOXC5, ITGA6, ZNF600,
VRK3, POU4F3, PCDH15, PPID, SNRPA1, PNLIP, S100A10, DHX9, RAF1, UQCRC2, SRPRA, ZFR, PCDHA6, AJAP1, WNT1, EBAG9, CSF2RA, AMELX, MOCS2, MEST, ARHGAP1, TMX3, TRIR, CAMK4, RFC1,
SORCS2, SEC62, RLIM, RAB23, ACTB, ZNF557, ZNF714, CXCL1, EPHA5, UBE3B, USO1, GTF3C4, PRRG4, MAD1L1, CD8B, CALN1, MS4A6A, ACO2, MSH2, TAP2, ADCYAP1R1, DHX30, ZBTB25, NAT8B, ZMIZ1,
EPM2A, ACOT12, PRKCQ, ARHGDIG, ACSL6, ACSL4, ZMYM1, ZNF91, ALDH1A1, NUAK1, EIF3H, PCDHB4, NTF3, RCN1, ECI2, MDM2, ISL1, ANGPT2, NR2E1, TAS2R10, PLSCR4, SGIP1, ZNF623, FBXL19, MATR3,
SLC4A5, ZNF281, RAP2C, STAMBPL1, GJA1, DLG2, NRF1, RHPN1, DDX5, NR4A3, NECTIN3, TRIM58, ACTC1, PGM5, PPP4R1, ADRA1B, UGP2, DAP, ZNF560, HTR2B, ZBTB3, ZNF468, DNTT, SET, SMG6,
ZNF484, CDS1, OR7C2, GSS, HSDL1, TBL1XR1, KDM4A, CERT1, FOXA1, OR2G3, SLC37A1, ACTR3B, TOP1, APPBP2, SELE, SIAE, RNF146, ARG2, SFXN1, SERPINB2, ECH1, GUCY1B2, DDX41, CYP4F22, MYBPH,
PTEN, ZNF45, EPB41, SLC22A13, ETV6, MMP26, LAMP1, PFAS, PSMD9, EGR1, FAF2, TMEM209, KAT6A, TXNDC5, ACTR6, COL14A1, GRIN2B, TGIF1, IMPG2, OXCT1, TAL1, XBP1, PRPF38B, PTENP1, ELAC2,
TXN, TRIM36, ZNF222, DGCR2, PCDHA8, DPP6, UBAP1, GNA11, ENAM, SLC30A1, PARP8, TPK1, SOCS6, ARID3A, HNRNPA2B1, SERPINB12, C6orf118, SLX9, ATXN10, NFAT5, FOXK2, DDX52, MICAL2, SMARCA5, ACLY,
TAF1B, COX4I1, BCR, PTGFR, SDHC, EIF5AL1, STK3, FXR2, TGFA, PSMD14, UVRAG, CLK3, EGLN2, ERBB3, ST6GALNAC6, ZKSCAN4, C5, ZNF433, SPDEF, ATM, ATXN3, RNF34, CENPN, KRT13, LBX1,
ZNF57, CHRNA4, TM9SF3, MADD, SLC18B1, PPARG, LRP11, RHEB, POLB, PPP1R3F, MED20, RASGRP3, SLC2A5, ENAH, SLC10A4, DKC1, MC3R, MRRF, DHPS, DERA, CHN2, TRPM3, RGS4, FH, GRM8,
DLK2, GPR32, PLSCR1, ZFP36L2, ABCB11, PCDHGB3, GIT2, SLC12A3, ZNF490, ZNF100, CD1C, TFB1M, PAN2, NUP54, ABLIM1, ITPR3, LZIC, WDR33, MMP28, PCCA, ZC3H18, REG3A, GPM6B, API5, LPAR4,
TBXT, GLP2R, HMGXB4, ZNF234, SOX6, BCCIP, ZNF473, PTGR2, EHBP1, CHUK, EBF2, SORD, FAHD1, OPN1LW, MUL1, EFHB

Decreased fitness (275):
GRINA, ADAMTS13, ADGRG5, SREBF2, IFI30, PLXNB1, IL36A, CABP4, SLC15A2, AK8, FCGR2B, DIO2, MAP3K13, GH2, TRIM54, ZNF439, PARP6, MFN1, UNC5C, SCAF11, ARHGAP39, ATF2, GRIA4, GDF15, TRIP10,
PRMT6, CCL5, TNP1, PPP1R16A, GLE1, STYX, HLA-DMB, KLRC3, CHRM4, ITGA7, DPP7, GHSR, ZNF195, GAL, PCK1, SLC23A1, GH1, HIVEP1, NR0B2, GABRR3, NEK11, PHF6, ADPRH, BOK, CITED4,
TFDP3, GAPDH, ZNF398, AEBP1, INPP4B, PCSK4, DLL3, PLAG1, DDB2, FBXW4P1, PLCB4, SMPDL3A, H2BC11, TWNK, GTF2A2, ALPG, GPRC5C, UMODL1, G2E3, POFUT1, MAPK9, PEBP4, FAT4, PNPLA8, LILRP2,
DCHS1, SRI, CEBPZ, IKZF5, GCM1, PPP3CB, LAMB3, OR13A1, FLNB, HOXC11, CTU1, VILL, KCNG4, TUBD1, MPPE1, TSHZ3, ST13P4, GUCY1A2, FGF12, AGPAT5, ACBD3, MAP4K2, C8G, CDX4, GVINP1,
PHLPP2, PLXNB2, OR1S1, SLC16A14, STX5, PLAAT1, BRAP, RTP1, ESPL1, YEATS4, HPS6, GFPT1, HS6ST2, TNK2, CYP26B1, SH3TC1, DPM1, RNH1, GBA1, S1PR3, NCAPD2, SLC10A2, INPP5D, ADRM1, ZNRF2,
SRSF4, CTSC, EIF2AK3, EPHA4, CLEC4F, CDKL4, AHCTF1, PM20D1, FOXL1, SOAT2, PDXK, TCEA3, LOC286297, ARHGEF12, RNASET2, MGMT, KIR3DX1, AFP, GK, RBP5, BLOC1S1, TGM5, S100A7A, AIPL1, MC5R,
CD79A, RAB20, PRDM5, ZNF407, USP34, RAB11FIP4, ZNFX1, FANCD2, UGT1A5, BMP3, NAA10, ZNF77, GOT2, SLC41A1, AFF4, KDR, ZNF92, ITGAL, ZNF787, CSF1, ATP6V1E2, INPP5K, PHOX2A, NDN, STAT3,
CNNM1, HK2, CRK, ANKRD29, KIFC1, H2BC14, ULK2, RPE, CRELD1, SLC26A2, IFNK, ERCC6, FGF3, UBE2F-SCLY, COX6B1, OAT, GNS, HASPIN, ECE1, GBA2, LPAR1, PRDM11, NGF, KLK12, PCDHGA11,
TIPE2, BTK, RGR, STAT5A, MXRA5, GRB10, MAN1A1, IVD, NEUROD4, LGSN, MYLK3, HOXA4, IL4R, CCNJ, DPP3, PCDHGA5, XYLT2, H2BW2, PDSS1, KLF15, GPR160, SLC12A6, POLR1F, SLC2A1, LDHA,
TMPRSS4, LUZP4, ZNF485, NRG1, ARL3, EBF1, CDKN1C, CDCA8, CES1, GMPS, KRT18, SIRT5, IL7, NTRK3, PTAFR, TRIP4, IL17RB, IFT54, NPTX2, DHFR, ID4, FOXE3, E2F3, KIF1C, ZNF655,
SLC19A3, ARHGAP26, ENPP6, KLF5, CARS1, ZNF12, MIS18BP1, CST2, SERHL2, MRC2, ZNF680, UHRF2, CD4, ADAMTSL4, TSC1, RALBP1, AGBL2, AHR, POU1F1, HEMK1, CYP2A6, HLA-DRB1, ADA2, BMP15, GTF2IRD1
